microRNA set: intracellular cGMP-activated cation channel activity (GO:0005223)
Species: Mus musculus
Database: miEAA, GO Annotations indirect mature

microRNAs (3):
mmu-miR-1950, mmu-miR-3074-5p, mmu-miR-337-3p
